microRNA set: Cd4
Species: Mus musculus
Database: miEAA, miRTarBase mature

microRNAs (7):
mmu-miR-199a-5p mmu-miR-2139 mmu-miR-3081-3p mmu-miR-466d-5p mmu-miR-466i-5p mmu-miR-466k mmu-miR-466l-5p
